# Avitaminosis

Organism: Homo sapiens
Source: DisGeNET, all sources
Class: Disease or Syndrome

Score below 0.1, mostly text-mined (17):
- CRP (C-reactive protein)
- ADAM10 (ADAM metallopeptidase domain 10)
- APOB (apolipoprotein B)
- IL17A (interleukin 17A)
- LRP2 (LDL receptor related protein 2)
- MTHFR (methylenetetrahydrofolate reductase)
- MTRR (5-methyltetrahydrofolate-homocysteine methyltransferase reductase)
- PTPA (protein phosphatase 2 phosphatase activator)
- PRL (prolactin)
- PROC (protein C, inactivator of coagulation factors Va and VIIIa)
- PSEN1 (presenilin 1)
- PTH (parathyroid hormone)
- TNF (tumor necrosis factor)
- SLC22A7 (solute carrier family 22 member 7)
- PARK7 (Parkinsonism associated deglycase)
- JPH3 (junctophilin 3)
- MIR34A (microRNA 34a)

UMLS: C0376286
